Organism: Saccharomyces cerevisiae
Source: YeastEnrichr library GO Biological Process 2018
Set type: genes annotated to a Gene Ontology biological process

Genes (9):
- GTB1 (Gtb1p)
- HOC1 (alpha-1,6-mannosyltransferase)
- KRE2 (alpha-1,2-mannosyltransferase KRE2)
- KTR3 (mannosyltransferase KTR3)
- MNL2 (putative mannosidase MNL2)
- MNN1 (alpha-1,3-mannosyltransferase MNN1)
- MNS1 (mannosyl-oligosaccharide 1,2-alpha-mannosidase)
- OCH1 (initiation-specific alpha-1,6-mannosyltransferase)
- ROT2 (glucan 1,3-alpha-glucosidase ROT2)

Gene list: N-glycan processing (GO:0006491)
